# MP_ABNORMAL_TEMPORAL_MEMORY

Organism: Mus musculus
Source: MSigDB 2026.2.Mm, Mammalian Phenotype Ontology

anomaly in the ability to recall temporal events and stimuli

Members (238):
Aadacl4, Aak1, Abi2, Acss2, Actmap, Adarb2, Adcyap1r1, Add2, Adnp, Agtpbp1, Amdhd2, Amph, Ap4e1, App, Arc, Arx, Asns, Atad2b, Atp1a3, Atp6v1b2, Atrx, Auts2, Babam1, Bbs4, Bdnf,
Bex3, Braf, Brd7, Btbd9, Btg1, C1ql3, C3, Cacna1c, Cacna2d1, Cacnb3, Calhm2, Camk2a, Camk2b, Camk4, Camkk1, Carf, Cartpt, Caskin1, Ccdc88a, Cdc14b, Cdkl5, Cebpd, Chrm3, Chrna2, Clip2,
Clptm1, Comt, Cpeb3, Cpne6, Crbn, Creb1, Crebbp, Crem, Cry1, Ctnnb1, Ctnnd2, Dcaf11, Dcdc2a, Dele1, Dipk1c, Disc1, Dlg4, Dnmt3a, Drd1, Dtnbp1, Efna3, Egr1, Ehmt1, Eif2ak4, Eif4g1,
Epha6, Esr2, Fabp7, Fez1, Fgf13, Foxo6, Ftsj1, Fuca1, Fzr1, Gabbr2, Gabra2, Gabra5, Gabrb3, Gabrd, Gatad2b, Git1, Gmppa, Gnai1, Gnpat, Gpr75, Gpr85, Gria1, Grik2, Grin2a, Grin2b,
Grm1, Grm5, Grm7, Grn, Gsk3b, Hdac2, Hmbox1, Homer1, Hspa4, Il1r1, Il2ra, Il6, Insyn1, Itm2b, Itsn1, Jade2, Kalrn, Kansl1, Kcnab2, Kcnh3, Kcnip3, Kcnn2, Kcnt1, Kcnt2, Kctd16,
Kdm5c, Kif17, Kif4, Kl, Klf9, Kmt2d, Ksr1, Lhx8, Lrfn2, Lrp8, Lrrn4, Lrrtm1, Map2, Mapk1, Mapt, Marchf3, Matr3, Mecp2, Mmp9, Ms4a4a, Myt1l, Nab2, Nat8l, Nbea, Ncor1,
Nexmif, Nlgn2, Nlgn3, Nos3, Npas2, Npsr1, Npy2r, Nqo2, Nrep, Nrgn, Nrn1, Nsmf, Pcdh9, Pgap4, Pgbd5, Phf6, Phf8, Plaat5, Plat, Pogz, Ppp1r2, Ppp4c, Prex1, Prkab1, Prkcb,
Prkcg, Psen1, Ptchd1, Ptprz1, Rab19, Rai1, Rasgrf1, Rgs14, Rimkla, Rnf103, Rnf19a, Rps23rg1, Rps6ka3, Ryr3, Scn1a, Serac1, Shank3, Shisa7, Slc17a7, Slc25a18, Slc2a1, Slc6a1, Slc6a8, Slc8a2, Sorbs2,
Sox2, Sp4, Spire1, St8sia2, Stx1a, Syt4, Tafa2, Tcf4, Tet1, Thra, Tmem108, Tmem225, Tmem35a, Tmod2, Tmprss2, Tmtc2, Trpv1, Tsc2, Tspan7, Tsx, Tubg1, Ube2a, Ube3a, Ubl7, Ubqln4,
Uggt1, Uhrf2, Upf3b, Vdac3, Vgf, Vldlr, Wwc1, Ythdf1, Ywhaz, Zbtb20, Zdhhc5, Zfp804a, Zic2

Exact source: MP:0001468
